Organism: Danio rerio
Source: Gene Ontology annotations
Aspect: biological process
Evidence codes: ISS sequence or structural similarity

Genes annotated directly (1):
- tmem182a (transmembrane protein 182a): involved in, ISS

GO term: myotube cell development involved in skeletal muscle regeneration
The process aimed at the progression of a myotube cell over time, from initial commitment of the cell to a specific fate, to the fully functional differentiated cell. This occurs as part of the process of skeletal muscle regeneration. Myotubes are multinucleated cells that are formed when proliferating myoblasts exit the cell cycle, differentiate and fuse.
Identifier: GO:0014906
Parent terms: is a myotube cell development; part of myotube differentiation involved in skeletal muscle regeneration
